# BEMESETRON

Organism: Homo sapiens
Source: DSigDB
Evidence: PubChem bioassay activity

Targets (2):
- CYP2D6 (cytochrome P450 family 2 subfamily D member 6 (gene/pseudogene)): Potency 0.0079 uM; Potency 0.1 uM
- TDP1 (tyrosyl-DNA phosphodiesterase 1): Potency 11.8856 uM; Potency 13.3359 uM; Potency 18.8375 uM
